cytosolic [4Fe-4S] assembly targeting complex
Aspergillus nidulans FGSC A4, Gene Ontology annotations

A protein complex capable of condensing two 2Fe-2S clusters into one 4Fe-4S center in the cytoplasm and nucleus. In humans it consists of MMS19, CIAO1, CIAO2A/CIAO2B, CIAO3. MMS19, CIAO1 and CIAO2A/CIAO2B form a tight 'core' complex, whereas CIAO3 is an 'external' component of this complex.

Identifier: GO:0097361
Synonyms: CIA targeting complex
Parent terms: is a intracellular protein-containing complex; is a iron-sulfur cluster assembly complex
Aspect: cellular component
Evidence codes: IBA biological aspect of ancestor; IEA electronic annotation

Genes annotated directly (5):
- ANIA_01528 (MET18/MMS19 family protein): part of, IBA; IEA
- cia1 (iron-sulfur cluster assembly protein CIA1): part of, IBA; IEA
- nar1 (iron-sulfur cluster assembly protein NAR1): part of, IBA
- ANIA_01407 (iron-sulfur cluster assembly protein CIA2): part of, IBA; IEA
- tah18 (NAPDH-dependent diflavin reductase): part of, IEA
